# PTEN Hamartoma Tumor Syndrome

Organism: Homo sapiens
Source: DisGeNET, all sources
Class: Neoplastic Process

Score 0.3 or more (2):
PTEN FGFR2

Score 0.1 to 0.3 (2):
PIK3CA, EGFR

Score below 0.1, mostly text-mined (13):
PIK3CB, PIK3CD, PIK3CG, AKT1, CTNNB1, TSC2, LYPD1, BMPR1A, MTOR, NF2, PRKAR1A, TNF, FOXP3

UMLS: C1959582
